# PMC5577301-in-17-237-s001.xls-AR Downregulated DEGs-Heart GSE2596 GENE AR

Organism: Homo sapiens
Source: Enrichr library Rummagene transcription factors
Set type: gene sets mined from supplementary tables of open-access papers
Resource: https://rummagene.com/

Genes (182):
ALDH1A2, TNFSF12-TNFSF13, PTGDR2, ARFGAP1, BLOC1S1, PTPRM, CPE, KANK1, CPNE3, CYC1, SAP30, ATP6V1D, PON2, PSMA1, NDUFS3, RGS5, NDUFB5, CAPRIN1, UCKL1, CD9, UBE2G1, KLHDC2, WDR1, CCDC28A, MTA1,
MFAP4, PNMA1, TRAPPC12, COMMD3, ARL2BP, PPP2CB, ISOC1, KTN1, VAMP7, ABCA8, CYB5A, GMPS, SLC20A2, CERK, EZH1, SERPINA1, LEPROTL1, PACSIN1, YY1, ARPC1A, NDUFAF4, SUN1, NCBP2L, HPRT1, UBQLN2,
DRC4, MFAP1, FAM216A, TXN, ACSL1, UQCRFS1, YWHAZ, PLEKHA1, PSMA2, KCTD5, LANCL1, C7, PLS3, ECSIT, SH3BGRL, BHLHE40, MTX2, PIP5K1B, ACTR3B, MBTPS1, ADH1B, PRKAR1A, CCT6A, DELE1, ESD,
SPRY1, EPDR1, VDAC2, DMD, PCOLCE2, DLK1, PDE8A, THBD, ADH1C, CDC40, RHEB, ITPR1, UBE2A, ACO1, NUP153, POLRMT, ADH1A, CBFA2T2, PTGDS, FZD1, CRYL1, CFL2, CYTH1, ATP5F1C, DVL3,
MAGED1, UBA2, WBP2, UIMC1, STARD3NL, OPA1, CAPN2, VEZF1, MRPS31, MATN2, ELP4, CTCF, RGCC, CAB39, TRAK1, RBBP7, ACAT1, YBX1, DAP3, ASH2L, RB1CC1, GPNMB, SUCLA2, TP53INP2, P4HB,
NOTCH1, DDX18, NCBP2, RPS4X, RAB9A, SGSH, NDUFS4, IGSF3, MAP3K5, DUSP12, ADGRF5, TIMM21, MRPL35, FH, PTP4A3, UNC50, NDUFC2-KCTD14, IMPA1, PSMC2, UBR2, ATP5PF, SARS2, GNG10, NAP1L4, UQCRFS1P1,
TNFSF12, NDUFC2, DENR, RAD21, RYK, RAB11A, RRAS, CCDC59, ADO, SP3, ACBD5, ACTN2, MAPK6, YAF2, GRB10, SDHD, SORD, COQ2, SRP9, RIDA, IFI44, EP300, MRPL3, STK24, MRPS22,
DDX1, DUSP1, TOP2B, EXOC1, ZNF319, KLF9, GORASP2

Study: PMC5577301, GSE2596
